Transcription factor: TWIST1 (twist family bHLH transcription factor 1)
Species: Homo sapiens
Database: ChEA3 tissue library, cervix
Content: genes co-expressed with the factor in samples of this tissue

Co-expressed genes (300):
CAPN6, SOBP, CXCL12, MASP1, SMPDL3A, GPC6, WT1, PDGFRA, AGTR1, PWWP3B, HGF, CD248, ANPEP, ANGPTL2, SLC40A1, TRPC3, FGF7, PRRX1, OLFML2B, MAP1A, FAM20A, PCDHB3, PF4V1, HFM1, ABCA8,
PENK, CNTN4, PCDHA7, AXIN2, SALL1, SNX9, WNT2, CYBRD1, PCDHA3, SLC2A10, NFATC4, XPNPEP2, MDFIC, HOXD13, SERPINF1, ST6GALNAC5, CRHR1, CPXM1, C1R, LTBP1, FAM162B, COL24A1, EBF3, SERINC1, TMEM100,
TRPC4, COL1A2, PGM5P4, RNF144A, PAM, FMOD, PLPP4, NIPAL2, PLAAT5, CA12, CLMP, CCDC71L, RAB23, LRRC66, CLDN23, PCDHB5, SNAP91, VAT1L, DCN, ZEB1, TPST1, TMOD1, SYNDIG1, ADAM33, RFX8,
C11orf87, GAS1, MAPK10, ADAMTS5, TMEM196, RP11-578F21.10, MXRA8, NDNF, RET, PCDHA8, CNRIP1, GSTA4, CCDC184, HSPB6, PCDHGB4, TBC1D3E, SCPEP1, PCDHB4, IL1R1, ARMCX3, IGFBP4, IRS1, C1S, GTF2IP4, PCDHA6,
GPR88, DIRAS3, RP11-798K23.5, HOXD12, MAN1A1, S1PR3, APBB1, ITM2B, METTL24, CNTNAP3P1, ZDHHC14, SPHKAP, RAMP1, MAGEH1, RBM24, ARMCX1, FBLN1, PRUNE2, MAP6, PTGFR, TCEAL2, EPYC, CEMIP, NKAIN2, MAGED4B,
FSTL1, AC026369.1, FAM131B, DBX2, WNT16, MMP2, POMC, ABCA6, CTSO, SERP2, COL14A1, DIRC1, HEPH, TWIST2, PCDHGB7, RASL12, KERA, NDN, FKBP7, CLIC4, SLC2A12, PURG, ZNF454, MAGED4, COLEC12,
GSC, DCAF12L2, GPRASP2, S1PR1, MICU3, WBP1L, BCL2L10, PCDHGA2, STON1, FRMPD4, PCDHGA4, MAP3K5, TMEM150C, SPON2, RASSF3, LL0XNC01-240C2.1, LGI2, PDGFRL, LOC100421166, EDNRB, PCDHB7, PTPRN, PROS1, PCDHGB2, SEMA3C,
TGFB2, ZCCHC24, OLFML3, SGCB, PCDHGA3, SSC5D, FNDC4, ATP5PBP5, SNCA, ZNF502, KCND2, PTGDR, AMOT, KANK2, UBE2D3P3, LRCH2, RBMXP4, H2BW2, EMILIN2, RSPO3, ID4, NLGN1, KCNK2, PLPP1, SELENOP,
RP11-703I16.3, WIPI1, PCDHGA11, RHOQ, RP5-981L23.2, ADAM23, PAMR1, PBXIP1, SMARCA1, PDZRN3, DPYSL3, EMILIN1, GNG8, DUSP26, MLPH, BEND6, ANTXR1, LUM, MTCL3, SERPING1, RSPO1, BRINP1, OSR2, CALD1, C14orf132,
SHISA4, FBLN5, LAMA4, LRFN5, PRKAR1A, NPTX2, CTSK, TIMP2, MLC1, ZMAT4, GALNT15, RND3, PCDHGA12, C8orf48, CDO1, SARAF, HAPLN1, USP9YP21, CPZ, TFAP2D, RP11-137N23.1, VGLL2, DOK5, SFRP1, HTRA1,
ADD3, NR0B1, ISLR, SH3PXD2B, SLC26A10P, TCEAL7, TMSB15A, DLK1, SYT11, FAP, ZIM2, TMEM132D, NPR2, HSD17B14, WWTR1, DIXDC1, SLC27A6, RAB9B, COPZ2, SLC7A8, PDGFD, GYPC, PCDHA2, TMEFF1, MRC2,
LPAR1, SOX4, PRKAR2B, TMX4, EFEMP2, TMEM204, MAF, SERPINA7, PCDHA13, ZDHHC2, COL6A3, CTSF, FGF10, RARRES1, ASAP3, RASSF8, ATP8B2, C1QTNF5, CTTNBP2, CYS1, TMEM200A, MEDAG, JAM3, CLIP3, AASS
